Smad4 (SMAD family member 4)
Mus musculus, UniBind robust binding sites

Method: ChIP-seq peaks with a well-placed motif match, within 1000 bases of a transcription start site; from most of the collection's experiments

Genes with a site, most supported first (1363):
Cltc Atad2b Cd40 Rwdd1 Gm48045 Myl6b Carinh Gas7 Ndel1 Adam17 Gm49586 ENSMUSG00000112545 Edn1 Secisbp2 Ctla2b Gm49392 Ctla2a Gm49391 Ogdhl Kbtbd7 Parvb Prkag1 Hira Mrpl40 Hgd
Mdc1 Bicral Mdfi Rhoq Calm2 Gm34804 Ccny Clcf1 ENSMUSG00000117873 Gcnt1 Hhex Arhgap19 8030442B05Rik ENSMUSG00000108210 Alkbh3 Zfp335 Zfp335os Pmepa1 Mir3092 Skil Elf2 4930577N17Rik Dclk1 Atp1a1 Zmym6
Stim2 Srd5a3 Epo Gnb2 ENSMUSG00000090873 Thsd7a Rbsn ENSMUSG00000100219 Zfp568 Fxyd5 Hpn Ptov1 Gm10974 Ttll13 Mrgpre Chd9 Rhou Pdgfd St3gal4 4930581F22Rik Smad6 ENSMUSG00000096559 ENSMUSG00000110730 Coq10b ENSMUSG00000103030
ENSMUSG00000096085 Eif2d Nav1 Gm37648 Cacybp 4933417C20Rik Rc3h1 Gm7626 Atf6 ENSMUSG00000053925 Sde2 Myct1 Rgs17 Sgk1 Ccn2 Serinc1 Jmjd1c Pofut2 Gm10941 Ptbp1 E130317F20Rik Socs2 Phlda1 Lemd3 Mon2
Ccdc88a Rmnd5b Mfap3 Fam114a2 ENSMUSG00000098349 Map2k3os Ulk2 Zkscan6 Gm12320 Myo1c Tlcd1 Mir7653 Myo1d Nme1 Nme1-nme2 ENSMUSG00000089404 Nxph3 Pcgf2 Krtap4-25 Vps25 ENSMUSG00000065944 4930417O22Rik Cyb561 H3f3b Trim65
Jmjd6 Mettl23 Ubxn2a Odc1 Rrm2 Snx13 Slc25a21 Pole2 Gm47545 Trim9 ENSMUSG00000112945 Frmd6 ENSMUSG00000113900 Gm8075 Gm39473 Fut8 ENSMUSG00000112150 Rbm25 Mideas Irf2bpl Gm47116 Cpsf2 Ndufb1 Lyset Moap1
Dicer1 Atg2b Gskip Hsp90aa1 Tmem179 Esyt2 Gm48079 Gm18955 ENSMUSG00000053499 Ninj1 Ippk Tut7 ENSMUSG00000114354 Exoc3 Ssbp2 Zbed3 Gm47851 Mapk1ip1l ENSMUSG00000114977 ENSMUSG00000114621 Nipbl Rai14 4930556M19Rik Mtdh Gm49097
Slc25a32 Dcaf13 Lrp12 Atad2 Asap1 Dennd3 ENSMUSG00000089680 Sco2 Zcrb1 Pphln1 Rapgef3 Gm37322 ENSMUSG00000076258 Top3b Klhl6 Gm31814 Gm26569 4632428C04Rik Gm49757 Gm49756 Fyttd1 Rubcn Tmem39a 4932412D23Rik Ccdc191
Qtrt2 ENSMUSG00000062284 ENSMUSG00000087066 D16Ertd472e Sod1 C2cd2 Synj2 Tulp4 Gm49959 Wtap Gm53023 Tmem204 Srsf3 Gm16196 Mtch1 Brd2 Polr1has Polr1h Rasgrp3 Esco1 Gm29992 Ctnna1 AC163347.1 Oacyl Rab27b
Smad7 Gm20544 Cpt1a Tmem179b 2410080I02Rik Tjp2 Ankrd1 Gm25216 Gata3 ENSMUSG00000098575 Agpat2 Dcaf17 Mettl8 Map3k20 Nckap1 Gm13686 Acp2 ENSMUSG00000086206 Dph6 Gm13972 Gm13986 Chchd5 Snx5 Mgme1 Gm14120
Fam110a Cnbd2 Scand1 Serinc3 0610039K10Rik Pmepa1os Ttc14 4930594O21Rik D3Ertd751e Sclt1 Noct Dhx36 Ccnl1 Gm37305 Tmem154 Mef2d Lmna Il6ra Gm42809 S100a3 Mcl1 Cnn3 Larp7 Zgrf1 Ap1ar
Gm43653 Gar1 Ints12 Gstcd H2az1 ENSMUSG00000105676 Spata1 Gng5 Zzz3 Wls Casp8ap2 Ube2j1 4933421O10Rik Gne Dcaf10 Jun Cachd1 Glis1 Pabpc4 ENSMUSG00000087575 ENSMUSG00000083757 Capzb Lrrc47 Cdk6 Ube3c
Dnajb6 ENSMUSG00000053121 Gm43660 Rbks Babam2 Pcdh7 4932441J04Rik Ugdh Pop5 Anapc7 Ubc Gm10382 Rabgef1 Sh2b2 Cux1 Mafk Lmtk2 Lnx2 Polr1d ENSMUSG00000097321 Coxfa4 Parp12 4930599N23Rik Gimap6 Hnrnpa2b1
Chn2 Kbtbd2 ENSMUSG00000108080 Kdm3a ENSMUSG00000108371 Retsat Elmod3 Pcbp1 1600020E01Rik Rab7 Gata2 Eogt Gm44065 Arl8b Tmcc1 ENSMUSG00000092625 Hnrnpf Etv6 Cdkn1b Dennd5b Zfp787 Gm45841 Gm20715 Ppp1r13l Polr1g
Plaur Sertad1 Tsg101 ENSMUSG00000108950 ENSMUSG00000096893 Mef2a Gm44686 Lrrc32 Relt Lamtor1 Tomt Eif4g2 Usp47 Itpripl2 Ypel3 ENSMUSG00000055323 Tspan4 Ifitm10 Gm45237 Plpp5 Pomk Leprotl1 Wwc2 Mfap3l ENSMUSG00000109930
Ssbp4 Gm45546 Pde4c Pik3r2 ENSMUSG00000100691 Plvap Tom1 Gm45822 ENSMUSG00000118643 Gm45640 Adgrg1 E2f4 Pdf Znrf1 1700016A09Rik Mir7687 Ankrd11 2810013P06Rik ENSMUSG00000110498 Gm45746 Itgb1 Olfm2 Pde4a Acad8 Thyn1
Ets1 Robo3 Msantd2 Sik2 Gm47175 Gm47271 Mapk6 4933433G15Rik Snhg5 U2surp Gm28424 Slc35g2 Gm7364 Arih2 Azi2 F8a Rb1cc1 ENSMUSG00000090031 Sgk3 Arfgef1 Sulf1 Gm28095 Tfap2b Mcm3 Actr1b
Tbc1d8 Ctdsp1 Zfp142 Bcs1l Wnt6 Cdk5r2 Acsl3 Utp14b Mrpl44 Agfg1 ENSMUSG00000093782 Ecel1 Efhd1 Lrrfip1 Ube2f Macir B230216N24Rik Serpinb8 Csrp1 Pkp1 Gm24086 ENSMUSG00000097448 Gm37101 Cdc73 Gm9687
Rgl1 Nmnat2 Rnasel C230024C17Rik Zbtb37 Gas5 Gm26224 Vamp4 Prrx1 Selp Nuf2 Fh1 Akt3 Cox20 ENSMUSG00000086350 Lin9 Mixl1 Gm38161 Nenf A730013G03Rik Zbtb2 Gm10945 Shprh ENSMUSG00000019865 Vta1
ENSMUSG00000097053 ENSMUSG00000097012 Tbpl1 LOC139637970 Gtf3c6 ENSMUSG00000065870 Snord3a Crybg1 ENSMUSG00000075162 LOC100504180 ENSMUSG00000112592 Pald1 Gm47919 Ccar1 Ube2g2 ENSMUSG00000084496 Fstl3 Polr2e Sbno2 Atp5f1d Midn Ndufs7 Cactin Sirt6 Nopchap1
Appl2 Gm37908 Nuak1 Gm47962 ENSMUSG00000054027 Cdk17 Gm17745 5730420D15Rik LOC118567817 Gm36283 Csrp2 Trhde ENSMUSG00000084865 Thap2 Zfc3h1 Cnot2 Gm31593 Mdm2 Dyrk2 Hmga2 ENSMUSG00000112716 Msrb3 ENSMUSG00000086522 Gm4478 Gm48435
Gm48591 Cd63 Tbc1d10a Ykt6 Upp1 Spred2 Dema1 Rel Asb3 Erlec1 Bod1 Mpg Rars1 Med7 Zfp62 Cnot6 Mapk9 Hnrnph1 Aff4 Wnt3a Mprip Natd1 Lrrc75a Mmgt2 Map2k4
Kctd11 Mir6924 Gabarap Bcl6b Gm12319 Zzef1 Cyb5d2 Camkk1 4732414G09Rik Ncbp3 Hic1 Mir22 Ywhae Mir193a Suz12 Crlf3 ENSMUSG00000096205 ENSMUSG00000098925 ENSMUSG00000105115 Mrps23 Utp18 Mbtd1 Ankrd40 Dlx4 Dlx4os
Hoxb6 ENSMUSG00000075589 Eif1 ENSMUSG00000064702 Dhx8 Arhgap27 ENSMUSG00000085733 Gm9910 Cep95 Ddx5 Mir6932 Gna13 Gm11696 Amz2 Rpl38 Sumo2 Nup85 Gga3 Mrps7 Septin9 Socs3 Pgs1 Aatk Reno1 Aspscr1
Dnmt3a Gm36495 Gm49326 Mboat2 2900060N12Rik Ccdc71l ENSMUSG00000112171 Arl4a Arl4aos Strn3 Hectd1 Eapp ENSMUSG00000096349 Nkx2-9 Fbxo33 Lrfn5 9330151L19Rik Gm49383 Arf6 ENSMUSG00000052673 ENSMUSG00000113302 Zbtb1 Zbtb25 Ppp1r36 Plekhg3
Mir5135 AI463170 Rab15 Atp6v1d Eif2s1 Gm26796 Gstz1 Pomt2 Tshr Gm20604 Dio3 Mir1247 Dio3os Trmt61a 5033406O09Rik Brf1 9230104M06Rik Gdi2 ENSMUSG00000088609 A530046M15Rik A530084C06Rik Nedd9 ENSMUSG00000114585 Gm33195 Rnf144b
Card19 Gadd45g Thoc3 Ubqln1 ENSMUSG00000113257 Gm47602 Zfp748 9430065F17Rik Tent4a Arrdc3 ENSMUSG00000089827 Rasa1 Zfyve16 Homer1 Enc1 Erbin Pde4d Mir1904 Ccno Snx18 Gm48265 Zbtb35 Pxk Gm48395 Ecd
Fam149b Chchd1 ENSMUSG00000097577 Zmiz1 Gm47920 Arf4 ENSMUSG00000090861 Il17rd Stab1 ENSMUSG00000088487 Drgx Wapl ENSMUSG00000115007 4933425B07Rik Gm49319 Gm49342 Pnp Zfp219 Gm49086 Tox4 Rab2b Ipo4 Tm9sf1 Gm49747 Adcy4
Sacs Kpna3 Hmbox1 Ints9 Bnip3l Nefm Dmtn Gfra2 Ndfip2 Spry2 Hs6st3 Rap2a Zfp622 Laptm4b Pabpc1 Gm23530 Med30 Ext1 Rnf139 Gm49356 Trib1 Myc Ndrg1 ENSMUSG00000091412 Chrac1
4933427E11Rik Jrk Puf60 Ppp1r16a Rbfox2 Eif3d Cdc42ep1 ENSMUSG00000097085 H1f0 Gm49544 Micall1 Maff ENSMUSG00000116125 Rrp7a Nup50 Atxn10 Zbed4 Pim3 Ncaph2 Lmf2 Mapk8ip2 Arsa Slc38a2 Gm38144 Pced1b
Amigo2 Hdac7 Kansl2 Wnt10b Tuba1a Gm49450 Fmnl3 Smarcd1 Nr4a1 Krt8 Gm36026 Slc61a1 Pcbp2 Glyr1 Ubn1 Snn Zc3h7a Gspt1 Mir1945 Parn Ranbp1 Trmt2a Vps8 Hes1 Senp5
Pcyt1a Tnk2 Zfp148 1700007L15Rik Timmdc1 4930542D17Rik Nfkbiz 4930453N24Rik Gm30790 Tmem50b Rcan1 Runx1 Hlcs Scaf8 Gm21926 Gm5091 Zfp960 Prss30 Amdhd2 Tedc2 Nherf2 Hmga1 Gm49774 Snrpc Fkbp5
Cmtr1 Sik1 Rgl2 Rps18 Vps52 Gm50336 Trim39 Rnf39 Ppp1r11 ENSMUSG00000118642 Rcan2 ENSMUSG00000089849 Tfeb Nfya Oard1 Sh3gl1 Vapa Rab31 ENSMUSG00000073374 ENSMUSG00000097282 Tgif1 Gm9320 Myl12b Myl12a Gm49909
Lpin2 Atl2 Mkx ENSMUSG00000117356 Fzd8 Thoc1 Zfp521 Ss18 Rnf138 Nol4 Ino80c Nrep Gm10549 Egr1 Hspa9 Gm41693 ENSMUSG00000118358 Taf7 Arap3 Fgf1 Csnk1g3 Fech Psmg2 Cep76 Ldlrad4
ENSMUSG00000117891 Tcf4 Elac1 Gm50419 Tshz1 Mrpl21 Ighmbp2 Tesmin Kmt5b Pold4 Sart1 ENSMUSG00000117959 Ap5b1 Rps6ka4 Rcor2 Gm50345 ENSMUSG00000118126 Gm50130 Zng1 Dock8 Cstf2t Pank1 Cyp26a1 Noc3l Tm9sf3
Pgam1 Cutc Cox15 1700039E22Rik Calhm2 Sh3pxd2a Sfr1 Gsto1 Gm50394 Smc3 Gm50402 Dclre1a Nhlrc2 Vax1 Pdzd8 Nanos1 Eif3a Gm13391 Pfkfb3 Ankrd16 Fbh1 Arl5b Nsun6 Commd3 Ptf1aos
Abi1 Yme1l1 Mastl Traf2 Edf1 Sptan1 Pkn3 Ier5l Fubp3 Slc25a25 Naif1 Niban2 Gm13523 Ggta1 Qtman Acvr1 Upp2 Pkp4 Tank Bbs5 Gad1 Gad1os Rapgef4 Evx2 ENSMUSG00000104570
Hoxd8 Hoxd4 Zc3h15 Timm10 Gm20734 Slc39a13 Caprin1 Lmo2 Hipk3 Kif18a Gm28183 Haus2 Lrrc57 Ubr1 Pdia3 Catsper2 Spata5l1 Gabpb1 ENSMUSG00000098024 Dusp2 Morrbid Snrpb Pank2 Snap25 Jag1
Rrbp1 Thbd Fkbp1a ENSMUSG00000087433 Slc52a3 Scrt2 Ahcy ENSMUSG00000109877 Spag4 Rbl1 Mafb Gm14221 Fitm2 ENSMUSG00000053353 Pkig Ywhab Arfgef2 Znfx1 Zfas1 Gm25878 ENSMUSG00000098430 Kcnb1 1110018N20Rik Slc9a8 Cebpb
Gm14321 Cyp24a1 Pfdn4 Bhlhe23 ENSMUSG00000087550 Tpd52l2 Uckl1 Pex2 Tpd52 Fabp5 Cpb1 Gm42774 Fndc3b Prkci Smim43 Fat4 ENSMUSG00000106000 Maml3 Tm4sf1 Tsc22d2 Ssr3 ENSMUSG00000048916 Tiparp 4931440P22Rik Tmem131l
Rps3a1 Gm37933 Arhgef11 ENSMUSG00000093230 Pear1 Slc39a1 Ints3 Them5 Gabpb2 Gm16740 Nras St7l Capza1 Dph5 A930005H10Rik 1700061I17Rik Dnttip2 Camk2d Gm28543 Sec24b Rpl34 Gm42997 Aimp1 Tbck Cxxc4
Slc39a8 Sh3glb1 Adgrl2 Adgrl4 Nbn ENSMUSG00000087049 Pnrc1 Slc35a1 Lingo2 Ndufb6 Nfx1 5730488B01Rik Zbtb5 1700055D18Rik Slc44a1 Klf4 Inip Mup6 Rgs3 Tnc Psip1 Rraga Cdkn2a Jak1 Pde4b
Sgip1 Gm12899 Tut4 Faf1 Spata6 Tal1 Efcab14 Dmbx1 Kcnq4 Zfp69 Mir6398 Stk40 Thrap3 Ago3 Yars1 S100pbp Rbbp4 Zbtb8os Tinagl1 Arid1a Selenon Cnr2 1700037C06Rik Gm13001 Rcc2
ENSMUSG00000028590 Mthfr Clcn6 Exosc10 Eno1 Vamp3 Gm9768 Rpl22 Dffb Cep104 Nadk Cdk11b Gm16023 Mxra8 Mxra8os Sdf4 B3galt6 Cyp51 Dbf4 Slc25a40 Gm29254 5031425E22Rik Klhl7 Rheb Kmt2c
Rbm33 Fosl2 Tmem129 Tacc3 Rgs12 Acox3 Msx1 Wdr1 Bod1l Cpeb2 Adgra3 Gm42460 Rbpj 5830416I19Rik Pds5a Slain2 ENSMUSG00000052154 Gm6116 Pdgfra Gm42803 Srp72 Rest Ythdc1 Utp3 Rchy1
Thap6 Sdad1 Nup54 2010109A12Rik Ccni ENSMUSG00000045238 ENSMUSG00000089809 Sec31a Aff1 Lrrc8b Mtf2 ENSMUSG00000072769 Gm15792 Tpst2 Tmem119 Ssh1 Usp30 Gm5563 Tmem120b AI480526 Bcl7a ENSMUSG00000087336 Mlxip Denr Ccdc92
Zfp664 Galnt17 Gm43188 Cldn4 Baz1b Ints15 Gm42501 Usp12 Ubl3 Gm42642 Casd1 Asb4 Fam3c Pot1a Ahcyl2 Lncpint Podxl Plxna4os1 Hoxa1 Hotairm1 ENSMUSG00000098537 Lsm5 Abcg2 Rpia Atoh8
Rnf181 Mat2a Particl Vax2os ENSMUSG00000098591 Gkn1 Isy1 Tpra1 ENSMUSG00000107397 ENSMUSG00000045095 Rybp Bhlhe40 0610040F04Rik Setd5 Gt(ROSA)26Sor Brpf1 Gm43935 Gm43912 Zfand4 ENSMUSG00000042087 Gm43863 Kdm5a Nanog C3ar1 Cops7a
Zfp384 Tspan9 Lrp6 Crebl2 Apold1 Emp1 Gm44401 H4c16 Gm43969 Ppfibp1 Ergic2 4732416N19Rik Isoc2b Zfp865 Epn1 Meis3 Bbc3 Gemin7 Gm44659 Coq8b Fbl ENSMUSG00000109015 Yif1b Nfkbid Rhpn2
Zfp536 Zfp819 Nr1h2 Ap2a1 Bcat2 Ldha Gm14377 Dbx1 Herc2 Gm34121 Mir6416 Gm44688 ENSMUSG00000108616 Fzd4 Prss23 Me3 ENSMUSG00000092071 Picalm 2310010J17Rik Gab2 Pold3 Rrm1 Gm22504 Gm23100 Sox6
Rexo5 Eri2 Tnrc6a Zfp553 Zfp768 Srcap 1700008J07Rik Gm39090 Hsd3b7 Ate1 Gm44647 Adam12 Msx3 Sct Mrpl23 Cttn Fgf3 3930402G23Rik Gm10060 Fgfr1 Nsd3 Fnta Rnf170 Hook3 Gm45692
Gtf2e2 ENSMUSG00000049476 Mfhas1 Pdlim3 Helt Cenpu Cdkn2aip E030037K01Rik Palld Tmem192 Gm45242 Naf1 Ints10 Homer3 ENSMUSG00000110052 Arhgap10 ENSMUSG00000097882 Smad1 Nfix Junb Herpud1 Gm15890 Dok4 Bean1 Slc7a6
Has3 Plcg2 Cibar2 Gse1 Zfpm1 Slc36a4 Cdkn2d Smarca4 Herpud2 Gm29642 Septin7 Fli1 Clmp Arhgef12 Phldb1 Ift46 Pcsk7 Rnf214 Rexo2 Tmprss5 Rdx Hmg20a Peak1 Neil1 Prmt2ip
Cox5a Pkm Dis3l ENSMUSG00000095738 ENSMUSG00000095892 Dapk2 Usp3 Rps27l Mir3109 Polr2m Gm27220 Zfp280d Gm27253 Ccpg1 Pierce2 Gm37871 Col12a1 Sh3bgrl2 Ibtk ENSMUSG00000103715 Tpbg Ube3d Dop1a Syncrip Stag1
Amotl2 Gm20661 ENSMUSG00000025646 Mir6236 Gm39456 Abhd5 Plp2 Usp9x Syn1 Xiap Tbl1x Tmem47 Bclaf3
